Organism: Homo sapiens
Source: miEAA, miRPathDB GO Molecular function mature

microRNAs (4):
- hsa-miR-191-5p
- hsa-miR-26a-1-3p
- hsa-miR-3191-5p
- hsa-miR-374a-5p

microRNA set: acid-thiol ligase activity
